Organism: Homo sapiens
Source: Harmonizome dataset InterPro Predicted Protein Domain Annotations
Set type: protein domain
Association: protein-protein domain associations by sequence similarity to domain signatures
Measurement: association by computational motif search

Genes (10):
- ACOT11 (acyl-CoA thioesterase 11)
- ACOT12 (acyl-CoA thioesterase 12)
- ACOT13 (acyl-CoA thioesterase 13)
- ACOT7 (acyl-CoA thioesterase 7)
- ACOT8 (acyl-CoA thioesterase 8)
- ACOT9 (acyl-CoA thioesterase 9)
- HSD17B4 (hydroxysteroid 17-beta dehydrogenase 4)
- THEM4 (thioesterase superfamily member 4)
- THEM5 (thioesterase superfamily member 5)
- THEM6 (thioesterase superfamily member 6)

Gene list: HotDog domain
Link: https://www.ebi.ac.uk/interpro/entry/IPR029069
